NFIA (Homo sapiens): relations recorded in MSigDB transcription factor motif sets

NFIA has its expression controlled by ATP12A; CUX1; DBP; ELF1; ELF2; ETS2; FOXA1; FOXF2; FOXI1; FOXJ1; FOXJ2; FOXO4; GATA1; GATA2; GFI1; MEF2A; NF1; PAX4; POU2F1; POU3F2; SOX5; SRY; STAT5A; ZEB1.